Organism: Rattus norvegicus
Source: Alliance of Genome Resources disease annotations
Further genes annotated only to more specific terms: 394
Evidence codes: IEA electronic annotation

Associated genes (1):
- Strap (serine/threonine kinase receptor associated protein): implicated via orthology, IEA based on STRAP (Hsa)

Disease: squamous cell neoplasm
A cell type benign neoplasm composed_of epithelial cells located in the ectodermal or endodermal cells linking body cavities.
Identifier: DOID:3168
Synonyms: epidermoid cell tumor; squamous cell neoplasms; squamous cell tumor
Parent terms: is a cell type benign neoplasm; is a Glandular and Epithelial Neoplasms
Child terms with annotated genes: acanthoma (2); squamous cell carcinoma (338); papilloma (66); papillary carcinoma (6)
